# mir-368

Organism: Mus musculus
Source: miEAA, miRBase Family precursor

microRNAs (3):
mmu-mir-376b, mmu-mir-376c, mmu-mir-376a
